# geroderma osteodysplasticum

Organism: Rattus norvegicus
Source: Rat Genome Database disease ontology annotations
Evidence codes: ISO sequence orthology

A syndrome characterized by lax and wrinkled skin, progeroid features, hip dislocation, joint laxity, severe short stature/dwarfism, severe osteoporosis, vertebral abnormalities and spontaneous fractures, and developmental delay and mild intellectual deficit that has material basis in homozygous or compound heterozygous mutation in GORAB on 1q24.2.

Genes annotated directly (1):
- Gorab (golgin, RAB6-interacting): ISO from OMIM; ISO from CTD PMID:18997784; ISO from ClinVar PMID:18997784

Identifier: DOID:0111266
Synonyms: geroderma osteodysplastica; geroderma osteodysplastica hereditaria; gerodermia osteodysplastica; GO; GORAB-RELATED CONDITION; Walt Disney dwarfism
Parent terms: is a autosomal recessive disease; is a bone disease; is a syndrome; is a Genetic Skin Diseases; is a Dwarfism
